Organism: Homo sapiens
Source: Probes & Drugs

Targets (9):
- GABRB3 (gamma-aminobutyric acid type A receptor subunit beta3): cellular pActivity 6.62
- GABRG2 (gamma-aminobutyric acid type A receptor subunit gamma2): biochemical pActivity 7.77
- GABRB2 (gamma-aminobutyric acid type A receptor subunit beta2): cellular pActivity 7.85
- GABRA3 (gamma-aminobutyric acid type A receptor subunit alpha3): biochemical pActivity 7.77
- GABRA1 (gamma-aminobutyric acid type A receptor subunit alpha1): biochemical pActivity 7.77
- GABRA4 (gamma-aminobutyric acid type A receptor subunit alpha4): biochemical pActivity 7.77
- GABRB1 (gamma-aminobutyric acid type A receptor subunit beta1): biochemical pActivity 7.77
- GABRA5 (gamma-aminobutyric acid type A receptor subunit alpha5): cellular pActivity 6.62
- GABRA2 (gamma-aminobutyric acid type A receptor subunit alpha2): biochemical pActivity 7.77

Compound: TCS 1205
